Organism: Homo sapiens
Source: Enrichr library GeneSigDB
Set type: gene signatures transcribed from tables of published papers
Resource: https://pubmed.ncbi.nlm.nih.gov/22110038/

Genes (18):
APOA4, APOBEC1, APOC3, CYP2B9, CYP3A11, EPHX2, FABP1, KIF5A, MPZ, NCOR1, NR2C1, PAK2, POU1F1, PRLR, PSMD10, RHPN1, SCP2, YBX3

Gene list: 11739862-Table4
Study: PMID:11739862
